Organism: Mus musculus
Source: ChIP-Atlas target genes
Method: ChIP-seq peaks within 1 kb of the transcription start site, averaged over public experiments; at most 1,000 genes are listed

Genes ranked by mean peak score (1):
- Oasl1 (2'-5' oligoadenylate synthetase-like 1)

Factor: Sp110 (Sp110 nuclear body protein)
